# Autosomal dominant Charcot-Marie-Tooth disease type 2D ORPHA:99938

Organism: Homo sapiens
Source: Enrichr library Orphanet Augmented 2021
Set type: genes associated with a disease
Resource: http://www.orphadata.org/

Genes (101):
AARS1 ABCE1 ABCF2 ASNS BYSL C1QBP CAPRIN1 CCNB1 CCT2 CCT3 CCT4 CCT5 CCT6A CCT7 CCT8 CDC25A CDC6 CDCA2 CDCA5 CHAC1 CSE1L CTPS1 DCUN1D5 DDX1 DDX21
DSCC1 E2F7 EBNA1BP2 EIF2S1 EIF2S2 EIF3B EIF3I EIF5A EPRS1 ETF1 FARSB GARS1 GART GTPBP4 HSP90AB1 HSPA9 HSPD1 IARS1 ILF2 IMPDH2 IPO5 KPNA2 LRRC42 LRRC59 MARS1
MRPL37 MTHFD1L MTHFD2 NARS1 NME1 NPM1 OLA1 PA2G4 PAICS PBK PDIA6 PPIA PPIL1 PPM1G PRMT5 PSAT1 PSMD1 PSMD14 PUS7 PYCR1 RAN RANBP1 RARS1 RPF2 RPP40
SAE1 SARS1 SHMT2 SLC7A1 SPDL1 SRP72 SSRP1 STIP1 STRAP STT3A TARS1 TCP1 TIMM23 TPX2 TRIB3 TSR1 TUBB TUBG1 UBE2T UCK2 UTP4 WDHD1 XPO5 XPOT YARS1
ZWILCH
